Organism: Homo sapiens
Source: HGNC gene groups

Members (4):
AP5B1, AP5M1, AP5S1, AP5Z1

Gene group: Adaptor related protein complex 5 (AP5)
References: PMID:22022230.
Identifier: HGNC group 1675
Parent terms: subgroup of Adaptor related protein complexes (AP)
